# positive regulation of mRNA catabolic process (GO:0061014)

Organism: Homo sapiens
Source: miEAA, GO Annotations indirect mature

microRNAs (318):
hsa-miR-4644 hsa-miR-548a-3p hsa-miR-4756-5p hsa-miR-548d-5p hsa-miR-6130 hsa-miR-3125 hsa-miR-6741-3p hsa-miR-5683 hsa-miR-423-3p hsa-miR-1976 hsa-miR-149-3p hsa-miR-3155a hsa-miR-6795-5p hsa-miR-27a-3p hsa-miR-7977 hsa-miR-6764-5p hsa-miR-548ak hsa-miR-550b-3p hsa-miR-590-3p hsa-miR-4676-5p hsa-miR-7110-5p hsa-miR-185-5p hsa-miR-6804-5p hsa-miR-6860 hsa-miR-6779-5p
hsa-miR-4422 hsa-miR-940 hsa-miR-4772-3p hsa-miR-548ah-5p hsa-miR-5692c hsa-miR-4441 hsa-miR-548ah-3p hsa-miR-1252-5p hsa-miR-6731-5p hsa-miR-6805-5p hsa-miR-1321 hsa-miR-7160-3p hsa-miR-1915-3p hsa-miR-4270 hsa-miR-3689a-3p hsa-miR-221-3p hsa-miR-6885-5p hsa-miR-5787 hsa-miR-548z hsa-miR-548f-3p hsa-miR-3689b-3p hsa-miR-5681a hsa-miR-19b-3p hsa-miR-548az-3p hsa-miR-513a-5p
hsa-miR-548ay-5p hsa-miR-92b-5p hsa-miR-4430 hsa-miR-3646 hsa-miR-7110-3p hsa-miR-1247-3p hsa-miR-3150a-3p hsa-miR-4640-3p hsa-miR-4781-3p hsa-miR-663a hsa-miR-6071 hsa-miR-4726-3p hsa-miR-219a-2-3p hsa-miR-6722-5p hsa-miR-4524a-3p hsa-miR-30b-3p hsa-miR-149-5p hsa-miR-520g-3p hsa-miR-548av-3p hsa-miR-6797-5p hsa-miR-744-5p hsa-miR-3652 hsa-miR-6801-5p hsa-miR-4769-3p hsa-miR-6859-5p
hsa-miR-5196-5p hsa-miR-559 hsa-miR-3155b hsa-miR-548ae-5p hsa-miR-548am-3p hsa-miR-548x-3p hsa-miR-6858-3p hsa-miR-6086 hsa-miR-3141 hsa-miR-548n hsa-miR-548j-5p hsa-miR-4286 hsa-miR-7106-5p hsa-miR-1538 hsa-miR-6812-3p hsa-miR-6507-5p hsa-miR-1249-5p hsa-miR-3130-3p hsa-miR-6799-5p hsa-miR-1253 hsa-miR-30c-2-3p hsa-miR-190a-3p hsa-let-7f-5p hsa-miR-7154-3p hsa-miR-6851-5p
hsa-miR-100-5p hsa-miR-502-5p hsa-miR-3606-3p hsa-miR-218-5p hsa-miR-1233-5p hsa-miR-6127 hsa-miR-548y hsa-miR-6825-5p hsa-miR-4306 hsa-miR-6756-5p hsa-miR-1237-5p hsa-miR-9500 hsa-miR-5011-5p hsa-miR-103a-3p hsa-miR-548a-5p hsa-miR-375-3p hsa-miR-548h-5p hsa-miR-3185 hsa-miR-484 hsa-miR-1304-3p hsa-miR-6828-3p hsa-miR-3916 hsa-miR-6763-5p hsa-miR-4510 hsa-miR-369-3p
hsa-miR-4721 hsa-miR-4786-5p hsa-miR-6837-5p hsa-miR-92a-2-5p hsa-miR-1305 hsa-miR-374a-5p hsa-miR-128-3p hsa-miR-4775 hsa-miR-128-1-5p hsa-miR-548ar-5p hsa-miR-7111-5p hsa-miR-423-5p hsa-miR-548au-5p hsa-miR-374b-5p hsa-miR-370-3p hsa-miR-1307-3p hsa-miR-92a-3p hsa-miR-8485 hsa-miR-454-3p hsa-miR-1180-3p hsa-miR-4635 hsa-miR-939-5p hsa-miR-6883-5p hsa-miR-548as-5p hsa-miR-548i
hsa-miR-519d-3p hsa-miR-6758-5p hsa-miR-3648 hsa-miR-1245b-3p hsa-miR-148a-5p hsa-miR-6848-5p hsa-miR-335-5p hsa-miR-93-3p hsa-miR-548ar-3p hsa-let-7b-5p hsa-miR-4739 hsa-miR-3191-3p hsa-miR-504-5p hsa-miR-1285-3p hsa-miR-6846-5p hsa-miR-93-5p hsa-miR-767-5p hsa-miR-136-5p hsa-miR-6890-3p hsa-miR-3689d hsa-miR-548aq-3p hsa-miR-548e-5p hsa-miR-6878-5p hsa-miR-877-5p hsa-miR-4638-5p
hsa-miR-5586-3p hsa-miR-548am-5p hsa-miR-548ae-3p hsa-miR-6838-3p hsa-miR-6817-5p hsa-miR-1343-3p hsa-miR-939-3p hsa-miR-548b-5p hsa-miR-5580-3p hsa-miR-421 hsa-miR-6133 hsa-miR-4668-5p hsa-miR-513a-3p hsa-miR-3615 hsa-miR-6874-3p hsa-miR-4284 hsa-miR-27b-5p hsa-miR-7847-3p hsa-miR-331-3p hsa-miR-6754-5p hsa-miR-219b-3p hsa-miR-3609 hsa-miR-6785-5p hsa-miR-491-5p hsa-miR-744-3p
hsa-miR-6877-5p hsa-miR-6840-3p hsa-miR-377-5p hsa-miR-548c-5p hsa-miR-615-3p hsa-miR-9-5p hsa-miR-548aq-5p hsa-miR-7109-5p hsa-miR-130b-3p hsa-miR-4773 hsa-miR-651-3p hsa-miR-1-3p hsa-miR-196a-3p hsa-miR-548aj-3p hsa-miR-4731-5p hsa-miR-8085 hsa-miR-769-5p hsa-miR-6780a-5p hsa-miR-6742-3p hsa-miR-148b-5p hsa-miR-575 hsa-miR-627-3p hsa-miR-1273h-5p hsa-miR-6856-5p hsa-miR-4753-5p
hsa-miR-4423-5p hsa-miR-7-5p hsa-miR-6849-3p hsa-miR-3192-5p hsa-miR-548e-3p hsa-miR-6880-5p hsa-miR-548o-5p hsa-miR-1908-5p hsa-miR-4745-3p hsa-miR-548bb-5p hsa-miR-5692b hsa-miR-513c-3p hsa-miR-410-3p hsa-miR-31-3p hsa-miR-548ap-5p hsa-miR-6766-5p hsa-miR-17-5p hsa-miR-30c-1-3p hsa-miR-3976 hsa-miR-128-2-5p hsa-miR-24-3p hsa-miR-3922-5p hsa-miR-6870-5p hsa-miR-4728-5p hsa-miR-6129
hsa-miR-6783-3p hsa-miR-19a-3p hsa-miR-3689c hsa-miR-548ab hsa-miR-3065-5p hsa-miR-548ad-5p hsa-miR-612 hsa-miR-4693-3p hsa-miR-6788-5p hsa-miR-34a-5p hsa-miR-302f hsa-miR-3616-3p hsa-miR-6893-3p hsa-miR-652-3p hsa-miR-3924 hsa-miR-6778-5p hsa-miR-5698 hsa-miR-548j-3p hsa-miR-889-3p hsa-miR-4747-5p hsa-miR-6842-5p hsa-miR-548bb-3p hsa-miR-328-5p hsa-miR-6852-5p hsa-miR-125b-5p
hsa-miR-26b-5p hsa-miR-661 hsa-miR-3187-5p hsa-miR-766-3p hsa-miR-1343-5p hsa-miR-3135b hsa-miR-3194-5p hsa-miR-23a-3p hsa-miR-5689 hsa-miR-5197-3p hsa-miR-5189-5p hsa-miR-186-5p hsa-miR-27b-3p hsa-miR-548w hsa-miR-3175 hsa-miR-193b-3p hsa-miR-106b-5p hsa-miR-20a-5p hsa-miR-6752-5p hsa-miR-1277-5p hsa-miR-20b-5p hsa-miR-520h hsa-miR-483-3p hsa-miR-4505 hsa-miR-4723-5p
hsa-miR-16-5p hsa-miR-335-3p hsa-miR-548d-3p hsa-miR-548ac hsa-miR-6859-3p hsa-miR-5004-5p hsa-miR-548h-3p hsa-miR-155-5p hsa-miR-6760-5p hsa-miR-3662 hsa-miR-1251-3p hsa-miR-6887-5p hsa-miR-4685-5p hsa-miR-6501-5p hsa-miR-6787-5p hsa-miR-1226-5p hsa-miR-6134 hsa-miR-124-3p
